# Human papillomavirus 167 E2 (gene: E2)

Organism: Homo sapiens
Source: Enrichr library Virus-Host PPI P-HIPSTer 2020
Set type: human proteins that interact, or are predicted to interact, with a virus or viral protein
Resource: http://phipster.org/

Genes (58):
BRD4, BRCA1, STAT3, TRIB3, ENAH, MSN, SYVN1, CDK2, B2M, NUCLEOLIN, YWHAQ, LRRK2, RPL23, ATM, APP, U2AF2, UBD, HNRNPA2B1, NPM1, HNRNPA3, GSK3B, ITGA4, HNRNPR, YWHAE, FASLG,
ELAVL1, YWHAH, SRPK2, EZR, TARS1, DYNLL1, LILRB1, EVL, HNRNPA0, YWHAG, DIAPH1, TRIM28, YWHAB, RBM44, VARS1, ARHGEF4, PFAS, CD8A, SRSF3, FN1, SRC, CTNNB1, RBM4, CSNK2A1, VCAM1,
GRB2, SFN, BRDT, WASF1, STAT1, BAG3, HSP90AA1, YWHAZ
